Organism: Homo sapiens
Source: GenCC gene-disease validity submissions

Genes (1):
- TRPM1 (transient receptor potential cation channel subfamily M member 1): strong (autosomal recessive, Labcorp Genetics (formerly Invitae)) PMID:19878917 PMID:19896113; definitive (autosomal recessive, G2P) PMID:19878917 PMID:19896109; strong (autosomal recessive, PanelApp Australia) PMID:19878917 PMID:19896109

Disease: congenital stationary night blindness 1C
Identifier: MONDO:0013183
